# MECP2 (methyl-CpG binding protein 2)

Organism: Homo sapiens
Source: ChEA3, ARCHS4 co-expression library
Content: the 300 genes whose expression follows the factor's most closely across public RNA-seq samples

Co-expressed genes (300):
VN1R96P, RBMY2TP, OR5M1, KMT2D, TUBB4BP7, MLLT6, CIC, PRRC2B, SRRM2, MAPK8IP3, LENG8, DDX17, IQSEC1, SRCAP, HECTD4, PI4KA, CHD3, KIAA0513, SBF1, SKI, PKD1, PPP1R9B, MPRIP, PRR12, TLE5,
ATN1, WDTC1, GDI1, PACS1, CBX7, FBRS, MADD, PRRC2A, MINK1, SYNGAP1, SUN2, SMIM17, MEF2D, CAMTA2, MTCL2, SF1, CREBBP, SPOCK2, GAS7, CTBP2P2, PKD1P1, RAN, MLLT1, PSMA2, WNK1,
FAM168A, DGKZ, SPTAN1, PIP5K1C, ADGRL1, CLASP1, ADD1, KLF13, KMT2B, PRDX3, ZMIZ2, TOM1L2, TNPO2, TNK2, ABR, PSMB1, PSMA4, SPEN, CAMKK2, TNRC18, AKNA, PSMB5, ITPKB, THRA, RAI1,
MYO9B, GIGYF1, PACS2, IDS, RERE, CAMK1D, CLSTN1, CALM3, OSTC, KDM2A, CRTC1, ATXN7L3, NLRP1, ZBTB4, ZSWIM8, ZC3H7B, GABBR1, C2CD2L, SGSM2, TOMM5, PRDX1, DNAJB2, GRK2, ARHGEF1, EVL,
MICAL3, EEF1E1, HIPK2, ABHD17A, NCOR2, PPP3R1, DLG4, UBR4, MAPT, SNRNP70, ACAP3, TAOK2, CLSTN3, PSMA3, TXNDC17, SYMPK, MRPL13, FAM53B, ABCA2, FOXK1, NPIPA1, MAU2, PPP1R12C, ZNF865, RALGDS,
DNM1, FBRSL1, KIF1A, ARHGEF11, SSBP1, ARHGEF2, FMNL1, KCNAB2, SLC35E2B, PRKACA, BTBD2, KDM5C, TRRAP, PRDX4, TUBGCP6, VAMP2, RAPGEF1, ATP5PO, DNAJC5, ZBTB18, DNM2, MTURN, MRPL51, SF3B6, CYTH1,
SNRPC, MCF2L, SUPT6H, TECPR2, HDAC5, NRXN2, PLEKHM2, CSNK1D, HNRNPUL1, SMCR8, ATP5F1C, GNAO1, MAN2A2, PITPNM2, NDUFB4P12, MARF1, PSMA6, ULK1, ANKRD52, NR2C2, TMEM63A, WBP2, JADE2, EPN1, PITPNM1,
SNRPD3, NEURL4, NME1, KIF21B, MGRN1, TSC2, SUGP2, MEGF8, FLYWCH1, LMTK3, HCFC1, PARK7, INPP4A, PSMB7, ATP5PB, HUWE1, SUMO1, ZER1, GTPBP1, PBX2, SMARCC2, REXO1, GIT1, STK10, GATAD2B,
ATP1A3, RASA3, GNB1, KCNC3, HERC1, DGKD, ATP9A, DENND4B, PLCG1, SYN1, MARK2, MED25, DUSP8, SMG1, TPI1, WIPF1, SAMD4B, PSMD14, CKS1B, H2AZ1, ARHGAP45, NOP10, SETD1B, PCNX3, NPM1,
STRN4, ARHGAP35, SEC16A, PSMA1, EIF6, TPPP, FAM193B, BRSK2, GNG5, PREX1, UPF1, PDIA6, RIMS3, BRSK1, ARID1A, PPFIA4, MAP7D1, HSPD1, NCS1, LMTK1, UCHL3, MRPL15, JMJD7-PLA2G4B, SIK3, STMN3,
CDC123, NDUFAB1, GSK3A, DAD1, EP300, NUMA1, PRPF8, GLRX3, MLXIP, DYNLL2, KLC2, HSPE1, GAK, SNRPD2, ARAP1, CAMK2B, MRPL11, TOMM22, CCT2, MTSS2, VPS13D, STAT5B, HINT1, PKN1, PPP6R1,
CCT8, GGCT, AGAP1, LRCH4, SEMA4D, KMT2A, SNPH, SLC25A5, RBM33, CUL9, CPLX2, KIF5A, MED15, FAIM2, EHBP1L1, ATP5MC1, IDH1, CMIP, NHP2, BCL9L, TMEM151B, CFLAR, MNT, TLN1, NDUFV2
